Organism: Homo sapiens
Source: HGNC gene groups

P120 catenin family (4):
ARVCF CTNND1 CTNND2 PKP4

Plakophilins (3):
PKP2, PKP3, PKP1

Gene group: Delta catenins
Identifier: HGNC group 1544
Parent terms: subgroup of Catenins
Child terms with annotated genes: p120 catenin family (4); Plakophilins (PKP) (3)
